Cytosolic DNA-sensing pathway
Rattus norvegicus, miEAA, KEGG mature

microRNAs (6):
rno-miR-146a-5p rno-miR-21-5p rno-miR-203a-3p rno-miR-29a-3p rno-miR-199a-5p rno-miR-9a-5p
